hsa04512 ECM receptor interaction
Homo sapiens, miEAA, miRWalk Pathways mature

microRNAs (104):
hsa-let-7a-5p, hsa-let-7b-5p, hsa-let-7c-5p, hsa-let-7d-5p, hsa-let-7e-5p, hsa-let-7g-5p, hsa-miR-1-3p, hsa-miR-100-5p, hsa-miR-103a-3p, hsa-miR-106a-5p, hsa-miR-106b-5p, hsa-miR-10a-5p, hsa-miR-10b-5p, hsa-miR-122-5p, hsa-miR-1229-3p, hsa-miR-124-3p, hsa-miR-125a-5p, hsa-miR-128-3p, hsa-miR-1301-3p, hsa-miR-132-3p, hsa-miR-133a-3p, hsa-miR-135b-5p, hsa-miR-138-5p, hsa-miR-142-3p, hsa-miR-143-3p,
hsa-miR-145-5p, hsa-miR-146a-5p, hsa-miR-148b-3p, hsa-miR-149-5p, hsa-miR-155-5p, hsa-miR-15b-5p, hsa-miR-16-5p, hsa-miR-17-5p, hsa-miR-181a-5p, hsa-miR-183-5p, hsa-miR-186-5p, hsa-miR-18a-3p, hsa-miR-18a-5p, hsa-miR-192-5p, hsa-miR-193b-3p, hsa-miR-194-5p, hsa-miR-196a-5p, hsa-miR-196b-5p, hsa-miR-197-3p, hsa-miR-199a-3p, hsa-miR-199b-5p, hsa-miR-19a-3p, hsa-miR-19b-1-5p, hsa-miR-200b-3p, hsa-miR-200c-3p,
hsa-miR-204-5p, hsa-miR-205-5p, hsa-miR-20a-5p, hsa-miR-21-5p, hsa-miR-215-5p, hsa-miR-216a-5p, hsa-miR-218-5p, hsa-miR-222-3p, hsa-miR-25-3p, hsa-miR-26b-5p, hsa-miR-299-5p, hsa-miR-29a-3p, hsa-miR-29b-3p, hsa-miR-29c-3p, hsa-miR-30a-3p, hsa-miR-30a-5p, hsa-miR-30c-5p, hsa-mir-31, hsa-miR-31-5p, hsa-miR-32-5p, hsa-miR-320a-3p, hsa-miR-324-5p, hsa-mir-328, hsa-miR-328-3p, hsa-miR-330-3p,
hsa-miR-335-5p, hsa-miR-34a-5p, hsa-miR-373-3p, hsa-miR-375-3p, hsa-miR-3928-3p, hsa-miR-423-5p, hsa-miR-455-3p, hsa-miR-484, hsa-miR-500a-3p, hsa-miR-505-3p, hsa-mir-520c, hsa-miR-520c-3p, hsa-miR-608, hsa-miR-615-3p, hsa-miR-663a, hsa-miR-7-5p, hsa-miR-708-5p, hsa-miR-744-5p, hsa-miR-760, hsa-miR-769-3p, hsa-miR-769-5p, hsa-miR-877-3p, hsa-miR-9-3p, hsa-miR-9-5p, hsa-miR-92a-3p,
hsa-miR-93-3p, hsa-miR-93-5p, hsa-miR-98-5p, hsa-miR-99a-5p
